Organism: Homo sapiens
Source: Harmonizome dataset InterPro Predicted Protein Domain Annotations
Set type: protein domain
Association: protein-protein domain associations by sequence similarity to domain signatures
Measurement: association by computational motif search

Genes (9):
- PGAM4 (phosphoglycerate mutase family member 4)
- PFKFB1 (6-phosphofructo-2-kinase/fructose-2,6-biphosphatase 1)
- PFKFB3 (6-phosphofructo-2-kinase/fructose-2,6-biphosphatase 3)
- PGAM1 (phosphoglycerate mutase 1)
- PFKFB4 (6-phosphofructo-2-kinase/fructose-2,6-biphosphatase 4)
- TIGAR (TP53 induced glycolysis regulatory phosphatase)
- BPGM (bisphosphoglycerate mutase)
- PFKFB2 (6-phosphofructo-2-kinase/fructose-2,6-biphosphatase 2)
- PGAM2 (phosphoglycerate mutase 2)

Gene list: Phosphoglycerate/bisphosphoglycerate mutase, active site
Link: https://www.ebi.ac.uk/interpro/entry/IPR001345
